Organism: Macaca mulatta
Source: Gene Ontology annotations
Aspect: biological process
Evidence codes: IEA electronic annotation

Genes annotated directly (1):
- TAF7 (TATA-box binding protein associated factor 7): involved in, IEA

GO term: negative regulation of MHC class I biosynthetic process
Any process that stops, prevents, or reduces the frequency, rate or extent of the chemical reactions and pathways resulting in the formation of MHC class I.
Identifier: GO:0045344
Synonyms: down regulation of MHC class I biosynthetic process; down-regulation of MHC class I biosynthetic process; downregulation of MHC class I biosynthetic process; negative regulation of major histocompatibility complex class I biosynthesis; negative regulation of major histocompatibility complex class I biosynthetic process; negative regulation of MHC class I anabolism
Parent terms: is a negative regulation of macromolecule biosynthetic process; is a regulation of MHC class I biosynthetic process
Regulates: negatively regulates MHC class I biosynthetic process
